Organism: Homo sapiens
Source: SignatureDB (Staudt laboratory)

Genes (51):
ANKZF1, APOL3, ARL4C, BCL2, CASP1, CASP4, CBLB, CCDC50, CCL4, CD1C, CD1D, CD24, CD44, CD6, CEPT1, CLEC2B, CR1, CR2, CTSB, DLEU1, DTX4, NIBAN3, FCRL2, GBP2, GNPDA1, GPX7, H2AC6, HK2, IFI44, IFIT1, IGF2R, IL24, IL6, IRF9, ISG15, ITM2B, LEPROTL1, MPEG1, OAS1, PARP9, PDE4B, PDHA2, PHKB, PTEN, PTPN12, S1PR1, SCARB2, SLA, SLC2A3, SYTL2, ZNF224

Gene set: SPLENIC MARGINAL ZONE BCELL GT GC BCELL
